Gene set: hepatitis c, chronic; liver cirrhosis
Species: Homo sapiens
Database: Harmonizome dataset GAD Gene-Disease Associations
Description: disease cluster belonging to disease group infection (Genetic Association Database)
Set type: disease
Association: gene-disease associations curated from genetic association studies
Measurement: genetic association by data aggregation from genome-wide association and other genetic association studies

Genes (66):
- EIF2AK2 (eukaryotic translation initiation factor 2 alpha kinase 2)
- TIMP3 (TIMP metallopeptidase inhibitor 3)
- MMP7 (matrix metallopeptidase 7)
- MMP12 (matrix metallopeptidase 12)
- TIMP1 (TIMP metallopeptidase inhibitor 1)
- STAT2 (signal transducer and activator of transcription 2)
- CD14 (CD14 molecule)
- IRF7 (interferon regulatory factor 7)
- NFKB1 (nuclear factor kappa B subunit 1)
- CX3CR1 (C-X3-C motif chemokine receptor 1)
- TYK2 (tyrosine kinase 2)
- TGFBR1 (transforming growth factor beta receptor 1)
- STAT1 (signal transducer and activator of transcription 1)
- MMP16 (matrix metallopeptidase 16)
- TNF (tumor necrosis factor)
- CYP2D6 (cytochrome P450 family 2 subfamily D member 6 (gene/pseudogene))
- TLR4 (toll like receptor 4)
- IFNAR1 (interferon alpha and beta receptor subunit 1)
- CHI3L1 (chitinase 3 like 1)
- APOE (apolipoprotein E)
- TGFBR2 (transforming growth factor beta receptor 2)
- TGFB2 (transforming growth factor beta 2)
- LTBP2 (latent transforming growth factor beta binding protein 2)
- IFNGR2 (interferon gamma receptor 2)
- IFNGR1 (interferon gamma receptor 1)
- HFE (homeostatic iron regulator)
- IL1A (interleukin 1 alpha)
- OAS1 (2'-5'-oligoadenylate synthetase 1)
- MMP2 (matrix metallopeptidase 2)
- MMP14 (matrix metallopeptidase 14)
- TGFB3 (transforming growth factor beta 3)
- MMP13 (matrix metallopeptidase 13)
- MX1 (MX dynamin like GTPase 1)
- IL1B (interleukin 1 beta)
- IFNA1 (interferon alpha 1)
- MBL2 (mannose binding lectin 2)
- MMP15 (matrix metallopeptidase 15)
- KRT8 (keratin 8)
- MMP17 (matrix metallopeptidase 17)
- MMP11 (matrix metallopeptidase 11)
- MMP24 (matrix metallopeptidase 24)
- IL4 (interleukin 4)
- IL1RN (interleukin 1 receptor antagonist)
- MMP10 (matrix metallopeptidase 10)
- LTBP3 (latent transforming growth factor beta binding protein 3)
- C5 (complement C5)
- MMP1 (matrix metallopeptidase 1)
- LTBP4 (latent transforming growth factor beta binding protein 4)
- MMP25 (matrix metallopeptidase 25)
- IFNG (interferon gamma)
- MMP3 (matrix metallopeptidase 3)
- TIMP2 (TIMP metallopeptidase inhibitor 2)
- IRF3 (interferon regulatory factor 3)
- TGFB1 (transforming growth factor beta 1)
- JAK1 (Janus kinase 1)
- AGT (angiotensinogen)
- STXBP5L (syntaxin binding protein 5L)
- LTBP1 (latent transforming growth factor beta binding protein 1)
- ADAR (adenosine deaminase RNA specific)
- SERPINA1 (serpin family A member 1)
- TGFBR3 (transforming growth factor beta receptor 3)
- MMP8 (matrix metallopeptidase 8)
- A2M (alpha-2-macroglobulin)
- TIMP4 (TIMP metallopeptidase inhibitor 4)
- MMP9 (matrix metallopeptidase 9)
- IFNAR2 (interferon alpha and beta receptor subunit 2)
